# CXXC1 (CXXC finger protein 1) (part 4 of 4)

Organism: Homo sapiens
Source: GTRD 20.06
Method: at least one ChIP-seq meta-cluster of the factor in the promoter, -1000 to +100 bp from the transcription start site

Bound genes, continued:
RNF44, RNF6, RNFT1, RNFT1-DT, RNFT2, RNGTT, RNH1, RNMT, RNPC3, RNPC3-DT, RNPEP, RNPEPL1, RNPS1, RNU12, RNU4ATAC, RNU5D-1, RNU6-1, RNU6-1276P, RNU6-2, RNU6-7, RNU6-9, RNU6-92P, RNU6ATAC, RNU7-27P, RNVU1-2,
RNVU1-21, RNVU1-27, RNVU1-6, RNY3, RO60, ROBO1, ROCK1, ROCK2, ROGDI, ROM1, ROMO1, ROR1, RORA-AS1, RP9P, RPA1, RPA2, RPA3, RPAIN, RPAP2, RPAP3, RPF2, RPGRIP1L, RPIA, RPL10P15, RPL11,
RPL12, RPL13, RPL13A, RPL13P5, RPL14, RPL15, RPL17, RPL17-C18orf32, RPL18, RPL18A, RPL19, RPL21, RPL21P122, RPL22, RPL22L1, RPL23, RPL23A, RPL23AP5, RPL23AP7, RPL23AP79, RPL23AP82, RPL24, RPL26, RPL26L1, RPL26L1-AS1,
RPL27, RPL27A, RPL28, RPL29, RPL3, RPL30, RPL31, RPL32, RPL34-DT, RPL35, RPL35A, RPL36, RPL36AL, RPL37, RPL37A, RPL37A-DT, RPL38, RPL39, RPL41, RPL5, RPL6, RPL7, RPL7A, RPL7L1, RPL8,
RPL9, RPLP0, RPLP1, RPLP2, RPN1, RPN2, RPP14, RPP25L, RPP40, RPPH1, RPRD1A, RPRD1B, RPRD2, RPS10, RPS10-NUDT3, RPS11, RPS12, RPS14, RPS15, RPS15A, RPS16, RPS17, RPS18, RPS19, RPS19BP1,
RPS2, RPS20, RPS21, RPS21-DT, RPS23, RPS24, RPS25, RPS26, RPS27, RPS27A, RPS27L, RPS28, RPS29, RPS3, RPS3A, RPS4X, RPS4XP16, RPS5, RPS6, RPS6KA2, RPS6KA5, RPS6KB1, RPS6KB2, RPS6KC1, RPS6KL1,
RPS7, RPS8, RPS9, RPSA, RPTOR, RPUSD1, RPUSD2, RPUSD3, RPUSD4, RRAGA, RRAGB, RRAGC, RRAGC-DT, RRAGD, RRAS, RRAS2, RRBP1, RREB1, RRM1, RRM2, RRM2B, RRN3, RRN3P1, RRP1, RRP12,
RRP15, RRP7A, RRP7BP, RRP8, RRS1, RRS1-DT, RSAD1, RSAD2, RSBN1, RSBN1L, RSL1D1, RSL24D1, RSPH1, RSPH1-DT, RSPH3, RSPO3, RSPRY1, RSRC1, RSRC2, RSRP1, RTCA, RTCB, RTEL1, RTEL1-TNFRSF6B, RTF2,
RTKN2, RTL10, RTL8A, RTL8C, RTN3, RTN4, RTN4IP1, RTN4R, RTN4RL1, RTRAF, RTTN, RUBCN, RUFY1, RUFY2, RUFY3, RUMY1, RUNDC1, RUNDC3A, RUSC1, RUSC1-AS1, RUSF1, RUSF1-DT, RUVBL1, RWDD1, RWDD2A,
RWDD2B, RWDD4, RXRA, RXRB, RXYLT1, RYK, S100A1, S100A13, S100A2, S100PBP, S1PR2, SAAL1, SAC3D1, SACK1D, SACK1F, SACK1G, SACM1L, SAE1, SAFB, SAFB2, SALL1, SAMD11, SAMD4B, SAMD8, SAMM50,
SAMTOR, SANBR, SAP130, SAP18, SAP30, SAP30-DT, SAP30BP, SAP30L, SAP30L-AS1, SAR1A, SAR1B, SARAF, SARNP, SARS1, SARS2, SART1, SART3, SASS6, SAT1, SAT1-DT, SAT2, SATB1, SATB2, SATB2-AS1, SAV1,
SAXO1, SAXO2, SAXO6, SAYSD1, SBDS, SBDSP1, SBF1, SBF2, SBNO1, SBNO1-AS1, SBNO2, SC5D, SCAANT1, SCAF1, SCAF11, SCAF4, SCAF8, SCAI, SCAMP1, SCAMP1-AS1, SCAMP2, SCAMP3, SCAMP4, SCAMP5, SCAND1,
SCAP, SCARB2, SCARNA13, SCARNA16, SCARNA2, SCCPDH, SCFD2, SCLT1, SCLY, SCMH1, SCMH1-DT, SCO1, SCO2, SCOC, SCPEP1, SCRIB, SCRN3, SCYL1, SCYL2, SCYL3, SDAD1, SDAD1P1, SDCBP2-AS1, SDCCAG8, SDE2,
SDF2, SDF2L1, SDF4, SDHA, SDHAF2, SDHAF3, SDHAP1, SDHAP2, SDHAP4, SDHD, SDK1, SDR39U1, SDSL, SEC11A, SEC11C, SEC13, SEC14L1, SEC22A, SEC22B, SEC22C, SEC23A, SEC23A-AS1, SEC23B, SEC24A, SEC24B,
SEC24C, SEC31A, SEC61A1, SEC61A2, SEC61B, SEC61G, SEC61G-DT, SEC62, SEC63, SECISBP2, SECISBP2L, SEH1L, SEL1L, SELENBP1, SELENOF, SELENOH, SELENOI, SELENON, SELENOO, SELENOOLP, SELENOP, SELENOS, SELENOW, SEMA3F, SEMA4B,
SEMA4C, SEMA4D, SEMA5B, SEMA6D, SEMA7A, SENP1, SENP3, SENP5, SENP6, SENP8, SEPHS1, SEPTIN1, SEPTIN11, SEPTIN2, SEPTIN7, SEPTIN7-DT, SEPTIN7P13, SEPTIN7P2, SEPTIN7P9, SERAC1, SERBP1, SERF2, SERGEF, SERHL2, SERINC4,
SERINC5, SERP1, SERPINB1, SERPINE2, SERPINI1, SERTAD2, SERTAD3, SERTAD3-AS1, SESN1, SESN2, SESN3, SESTD1, SET, SETBP1, SETBP1-DT, SETD1A, SETD1B, SETD2, SETD3, SETD4, SETD5, SETD9, SETDB1, SETDB2, SETMAR,
SF1, SF3A1, SF3A2, SF3A3, SF3B2, SF3B3, SF3B4, SF3B5, SF3B6, SFMBT1, SFRP4, SFSWAP, SFT2D1, SFT2D2, SFXN1, SFXN4, SFXN5, SGCB, SGF29, SGK1, SGK3, SGMS1, SGO1, SGO2, SGPL1,
SGPP1, SGTA, SGTB, SH2B1, SH2B2, SH2B3, SH2D5, SH2D6, SH2D7, SH3BGR, SH3BGRL3, SH3BP4, SH3BP5, SH3BP5L, SH3GL1, SH3GLB1, SH3GLB2, SH3PXD2B, SH3RF1, SH3TC2, SH3TC2-DT, SH3YL1, SHARPIN, SHB, SHBG,
SHC1, SHC4, SHCBP1, SHF, SHFL, SHISA2, SHKBP1, SHLD1, SHLD2, SHMT1, SHOC2, SHOX2, SHPK, SHPRH, SHQ1, SIAH1, SIDT2, SIGMAR1, SIK2, SIKE1, SIL1, SIN3A, SINHCAF, SIPA1, SIPA1L1,
SIPA1L3, SIRAL1, SIRAL2, SIRT1, SIRT2, SIRT3, SIRT4, SIRT5, SIRT6, SIRT7, SIVA1, SIX5, SKA1, SKA3, SKAP2, SKI, SKIC2, SKIC3, SKIC8, SKIDA1, SKIL, SKP1, SKP2, SLAIN1, SLBP,
SLC10A3, SLC10A7, SLC11A2, SLC12A2, SLC12A2-DT, SLC12A5, SLC12A5-AS1, SLC12A6, SLC12A7, SLC15A4, SLC16A1, SLC16A10, SLC16A13, SLC16A2, SLC16A3, SLC16A5, SLC16A6, SLC16A7, SLC17A5, SLC19A1, SLC19A2, SLC1A4, SLC1A5, SLC20A1, SLC20A2,
SLC22A23, SLC22A5, SLC23A2, SLC24A1, SLC25A1, SLC25A10, SLC25A11, SLC25A12, SLC25A13, SLC25A14, SLC25A15, SLC25A16, SLC25A17, SLC25A19, SLC25A20, SLC25A21, SLC25A22, SLC25A23, SLC25A24, SLC25A25, SLC25A26, SLC25A28, SLC25A29, SLC25A3, SLC25A32,
SLC25A35, SLC25A36, SLC25A37, SLC25A38, SLC25A39, SLC25A4, SLC25A40, SLC25A42, SLC25A43, SLC25A5, SLC25A5-AS1, SLC25A51, SLC25A53, SLC25A6, SLC26A6, SLC27A1, SLC27A3, SLC27A4, SLC27A5, SLC27A6, SLC29A1, SLC29A3, SLC2A1, SLC2A1-DT, SLC2A11,
SLC2A13, SLC2A4, SLC2A4RG, SLC2A6, SLC2A8, SLC30A1, SLC30A5, SLC30A6, SLC30A6-DT, SLC30A7, SLC30A9, SLC31A1, SLC33A1, SLC33A2, SLC35A2, SLC35A3, SLC35A4, SLC35B1, SLC35B2, SLC35B3, SLC35B4, SLC35C1, SLC35D4, SLC35E1, SLC35E2B,
SLC35E3, SLC35F2, SLC35F5, SLC35F6, SLC35G1, SLC35H1, SLC36A1, SLC36A4, SLC37A1, SLC37A3, SLC37A4, SLC38A1, SLC38A10, SLC38A12, SLC38A2, SLC38A4-AS1, SLC38A6, SLC39A1, SLC39A13, SLC39A3, SLC39A6, SLC39A7, SLC39A9, SLC3A2, SLC40A1,
SLC41A1, SLC41A2, SLC41A3, SLC41A3-AS1, SLC43A1, SLC43A2, SLC43A3, SLC44A1, SLC44A2, SLC46A3, SLC48A1, SLC49A4, SLC4A1, SLC4A11, SLC4A1AP, SLC4A2, SLC4A7, SLC4A8, SLC50A1, SLC52A2, SLC5A3, SLC5A4-AS1, SLC5A6, SLC60A2-DT, SLC61A1,
SLC66A1, SLC66A2, SLC67A1, SLC68A1, SLC6A9, SLC71A1, SLC71A2, SLC71A3P, SLC75A1, SLC7A2, SLC7A5P1, SLC7A6, SLC7A6OS, SLC7A7, SLC8A1, SLC9A1, SLC9A3-OT1, SLC9A6, SLC9A8, SLC9B1, SLC9B2, SLC9D1, SLCO4A1, SLCO5A1, SLCO5A1-AS1,
SLF1, SLF2, SLFN11, SLFN13, SLFN5, SLIRP, SLIRP-OT1, SLK, SLMAP, SLTM, SLU7, SLX4, SLX4IP, SLX9, SMAD1, SMAD2, SMAD4, SMAD5, SMAD7, SMAGP, SMAP1, SMAP2, SMARCA2, SMARCAD1, SMARCAD1-DT,
SMARCAL1, SMARCC1, SMARCC2, SMARCD1, SMARCD2, SMARCE1, SMC1A, SMC1B, SMC2, SMC3, SMC4, SMC6, SMCHD1, SMCR8, SMDT1, SMG1, SMG1P1, SMG1P3, SMG1P5, SMG5, SMG6, SMG7, SMG7-AS1, SMG8, SMG9,
SMIM10L1, SMIM12, SMIM13, SMIM14, SMIM14-DT, SMIM19, SMIM20, SMIM26, SMIM5, SMIM7, SMNDC1, SMPD1, SMPD2, SMPD4, SMPD4BP, SMTN, SMUG1, SMURF2, SMYD2, SMYD3, SMYD4, SMYD5, SNAI1, SNAI3-AS1, SNAP23,
SNAP29, SNAP47, SNAPC2, SNAPC3, SNAPC4, SNAPC5, SNCA, SND1, SNF8, SNHG1, SNHG10, SNHG11, SNHG12, SNHG15, SNHG16, SNHG17, SNHG19, SNHG20, SNHG29, SNHG3, SNHG31, SNHG32, SNHG33, SNHG5, SNHG7,
SNHG8, SNORA13, SNORA16A, SNORA21, SNORA24, SNORA24B, SNORA26, SNORA50C, SNORA57, SNORA73A, SNORA78, SNORD101, SNORD104, SNORD12C, SNORD13, SNORD15A, SNORD2, SNORD24, SNORD25, SNORD26, SNORD27, SNORD3J, SNORD42B, SNORD43, SNORD45C,
SNORD46, SNORD48, SNORD49A, SNORD50B, SNORD52, SNORD54, SNORD55, SNORD58A, SNORD58B, SNORD59A, SNORD60, SNORD61, SNORD84, SNORD95, SNRK, SNRNP200, SNRNP25, SNRNP27, SNRNP35, SNRNP40, SNRNP70, SNRPA, SNRPA1, SNRPA1-DT, SNRPB,
SNRPB2, SNRPC, SNRPD1, SNRPD2, SNRPD3, SNRPE, SNRPF, SNRPF-DT, SNRPG, SNTB2, SNU13, SNUPN, SNX1, SNX10, SNX11, SNX12, SNX13, SNX14, SNX15, SNX16, SNX17, SNX18, SNX2, SNX24, SNX25,
SNX25P1, SNX27, SNX29, SNX3, SNX30, SNX30-DT, SNX4, SNX5, SNX6, SNX7, SNX8, SOAT1, SOBP, SOCS1, SOCS2, SOCS2-AS1, SOCS3, SOCS3-DT, SOCS4, SOCS5, SOCS7, SOD2, SON, SORL1, SOS1,
SOS2, SOX11, SOX12, SOX13, SOX2-OT, SOX6, SP1, SP2, SP3, SP4, SP8, SPACA6, SPACA9, SPAG1, SPAG16, SPAG4, SPAG5, SPAG7, SPAG9, SPAST, SPATA1, SPATA13, SPATA17, SPATA2, SPATA20,
SPATA24, SPATA2L, SPATA32, SPATA33, SPATA4, SPATA41, SPATA6, SPATA7, SPATS2, SPC24, SPC25, SPCS1, SPCS2, SPDL1, SPECC1, SPECC1-DT, SPECC1L, SPECC1L-ADORA2A, SPEF1, SPEN, SPEN-AS1, SPESP1, SPG11, SPG21, SPHK1,
SPHK2, SPICE1, SPIN1, SPIN2B, SPIN4, SPINK2, SPIRE1, SPMIP4, SPNS1, SPOP, SPOUT1, SPPL2B, SPPL3, SPRED1, SPRED2, SPRING1, SPRTN, SPRY2, SPRY4, SPRYD4, SPRYD7, SPSB3, SPTAN1, SPTB, SPTBN4,
SPTLC1, SPTY2D1, SQLE, SQLE-DT, SQSTM1, SRBD1, SRC, SRCAP, SRCAP-AS1, SRD5A1, SRD5A3, SRD5A3-AS1, SREBF2, SREK1, SREK1IP1, SRF, SRFBP1, SRGAP1, SRGAP2, SRGAP3, SRI, SRM, SRP14, SRP14-DT, SRP19,
SRP54, SRP68, SRP72, SRP9, SRPK1, SRPK2, SRPRA, SRPRB, SRR, SRRD, SRRM1, SRRM2, SRRM2-AS1, SRRM5, SRRT, SRSF11, SRSF2, SRSF3, SRSF4, SRSF5, SRSF7, SRSF9, SRXN1, SS18, SS18L1,
SS18L2, SSB, SSBP1, SSBP2, SSBP3, SSBP4, SSC4D, SSH1, SSH2, SSNA1, SSPN, SSR1, SSR2, SSR4, SSR4P1, SSRP1, SSU72, SSU72-AS1, SSX2IP, ST20-MTHFS, ST3GAL1, ST3GAL2, ST3GAL3, ST3GAL4, ST3GAL5,
ST6GAL1, ST6GALNAC3, ST7-OT4, ST7L, ST8SIA4, ST8SIA5, ST8SIA5-DT, STAC, STAG1, STAG1-DT, STAG2, STAG3, STAG3L3, STAG3L4, STAG3L5P, STAM, STAM-DT, STAM2, STAP2, STARD10, STARD3, STARD3NL, STARD4, STARD4-AS1, STARD5,
STARD6, STARD7, STAT1, STAT2, STAT3, STAT4-AS1, STAT5A, STAT5B, STAT6, STAU1, STAU2, STC2, STEAP3, STEEP1, STIM1, STIM2, STIM2-AS1, STIMATE, STIMATE-MUSTN1, STIP1, STK10, STK11, STK11IP, STK16, STK17A,
STK17B, STK24, STK25, STK26, STK3, STK32C, STK33, STK35, STK38L, STK4, STK4-DT, STKLD1, STMN1, STMN3, STMP1, STN1, STOM, STOML1, STOML2, STPG1, STRADA, STRADB, STRBP, STRIP1, STRIP2,
STRN, STRN4, STT3A, STT3A-AS1, STT3B, STUB1, STUB1-DT, STX10, STX11, STX12, STX16, STX16-NPEPL1, STX17, STX18, STX18-AS1, STX1A, STX1B, STX2, STX3, STX4, STX5, STX5-DT, STX6, STX8, STXBP4,
STXBP5, STXBP5-AS1, STXBP5L, STYXL1, SUB1, SUCLA2, SUCLA2-AS1, SUCLG1, SUCLG2, SUCLG2-DT, SUCO, SUFU, SUGCT, SUGP1, SUGP2, SUGT1, SUGT1-DT, SUGT1P3, SUGT1P4-STRA6LP, SUGT1P4-STRA6LP-CCDC180, SULT6B1, SUMF2, SUMO1, SUMO2, SUMO3,
SUN1, SUN2, SUPT16H, SUPT20H, SUPT3H, SUPT4H1, SUPT5H, SUPT6H, SUPT7L, SUPV3L1, SURF1, SURF2, SURF4, SUSD1, SUSD3, SUSD6, SUV39H2, SUZ12, SVBP, SVIL-AS1, SWSAP1, SWT1, SYAP1, SYCE2, SYDE2,
SYF2, SYK, SYMPK, SYN1, SYNCRIP, SYNE1, SYNGAP1, SYNGR1, SYNGR2, SYNGR4, SYNJ1, SYNJ2, SYNRG, SYPL1, SYS1, SYS1-DBNDD2, SYT1, SYT7, SYT9-AS1, SYTL2, SYVN1, SZRD1, SZT2, TAB1, TAB2,
TAB3, TACC1, TACC3, TACO1, TADA1, TADA2A, TADA2B, TADA3, TAF10, TAF11, TAF12, TAF13, TAF15, TAF1A, TAF1A-AS1, TAF1B, TAF1C, TAF1D, TAF2, TAF3, TAF4, TAF4B, TAF5, TAF5L, TAF6,
TAF6L, TAF7, TAF8, TAF9, TAF9B, TAFA2, TAFAZZIN, TAGAP-AS1, TAL1, TALDO1, TAMM41, TANGO2, TANGO6, TANK, TAOK1, TAOK2, TAOK3, TAP2, TAPBP, TAPT1, TAPT1-AS1, TARBP2, TARDBP, TARS1, TARS3,
TAS1R1, TASOR, TASOR2, TASP1, TATDN1, TATDN2, TATDN3, TAX1BP1, TAX1BP1-AS1, TAX1BP3, TBC1D1, TBC1D10A, TBC1D10B, TBC1D13, TBC1D14, TBC1D15, TBC1D16, TBC1D17, TBC1D19, TBC1D2, TBC1D22A, TBC1D23, TBC1D24, TBC1D25, TBC1D30,
TBC1D31, TBC1D32, TBC1D5, TBC1D8, TBC1D8-AS1, TBC1D9, TBC1D9B, TBCB, TBCC, TBCCD1, TBCD, TBCK, TBK1, TBKBP1, TBL1XR1, TBL2, TBL3, TBP, TBPL1, TBX6, TBXAS1, TCAF1, TCAIM, TCAM1P, TCEA1,
TCEA2, TCEAL4, TCEANC, TCEANC2, TCF12, TCF19, TCF25, TCF3, TCF4, TCHP, TCOF1, TCP1, TCP11L1, TCP11L2, TCTA, TCTN1, TCTN3, TDG, TDP1, TDP2, TDRD3, TDRKH, TDRKH-AS1, TEAD1, TEAD3,
TEC, TECPR1, TECPR2, TECR, TEDC1, TEF, TEFM, Telomerase-vert, TENM3, TENT2, TENT4A, TENT4B, TENT5B, TEP1, TEPSIN, TERC, TERF2, TESK2, TET2, TET3, TEX10, TEX2, TEX22, TEX261, TEX264,
TEX30, TEX38, TEX9, TFAP2A, TFAP4, TFB1M, TFB2M, TFCP2, TFDP1, TFE3, TFEB, TFG, TFIP11, TFIP11-DT, TFPT, TFR2, TGDS, TGFBR1, TGFBRAP1, TGIF1, TGIF2, TGIF2-RAB5IF, TGOLN2, TGS1, THADA,
THAP1, THAP10, THAP12, THAP2, THAP3, THAP4, THAP5, THAP6, THAP7, THAP7-AS1, THAP8, THAP9, THAP9-AS1, THBS1, THBS3, THBS4, THEM4, THG1L, THOC1, THOC2, THOC3, THOC5, THOC6, THOC7, THOP1,
THRA, THRAP3, THTPA, THUMPD1, THUMPD2, THUMPD3, THUMPD3-AS1, THYN1, TIA1, TIAL1, TIAM1, TIAM1-AS1, TICAM2, TICRR, TIFA, TIGAR, TIGD1, TIGD2, TIGD3, TIGD4, TIGD5, TIGD6, TIMELESS, TIMM10, TIMM10B,
TIMM13, TIMM17A, TIMM17B, TIMM21, TIMM22, TIMM23, TIMM23B, TIMM29, TIMM44, TIMM50, TIMM8B, TIMM9, TIMMDC1, TINF2, TIPARP, TIPE1, TIPIN, TIPRL, TIRAP, TJAP1, TJP2, TK2, TKFC, TLCD1, TLCD3A,
TLCD3B, TLCD4, TLCD4-RWDD3, TLCD5, TLE1, TLE1-DT, TLE3, TLE4, TLE5, TLK1, TLK2, TLN1, TLN2, TLNRD1, TM2D1, TM2D2, TM2D3, TM4SF19-AS1, TM7SF3, TM9SF1, TM9SF3, TM9SF4, TMA16, TMBIM1, TMBIM4,
TMBIM6, TMC6, TMC8, TMCO1, TMCO6, TMED1, TMED10, TMED2, TMED5, TMED7-TICAM2, TMED9, TMEM101, TMEM106B, TMEM106C, TMEM107, TMEM109-DT, TMEM11, TMEM11-DT, TMEM116, TMEM117, TMEM123, TMEM123-DT, TMEM126A, TMEM126B, TMEM127,
TMEM128, TMEM129, TMEM131, TMEM134, TMEM135, TMEM138, TMEM143, TMEM147, TMEM147-AS1, TMEM14B, TMEM14B-DT, TMEM14C, TMEM160, TMEM161B-DT, TMEM164, TMEM165, TMEM167B, TMEM167B-DT, TMEM168, TMEM170A, TMEM170B, TMEM175, TMEM179B, TMEM18, TMEM18-DT,
TMEM183A, TMEM184B, TMEM185A, TMEM185B, TMEM186, TMEM187, TMEM191A, TMEM192, TMEM198B, TMEM200C, TMEM201, TMEM203, TMEM204, TMEM205, TMEM208, TMEM209, TMEM214, TMEM217, TMEM218, TMEM220, TMEM220-AS1, TMEM222, TMEM223, TMEM230, TMEM231,
TMEM232, TMEM234, TMEM237, TMEM243, TMEM248, TMEM25, TMEM250, TMEM254, TMEM256, TMEM258, TMEM259, TMEM260, TMEM263, TMEM263-DT, TMEM266, TMEM267, TMEM30A-DT, TMEM33, TMEM35B, TMEM38A, TMEM39A, TMEM39B, TMEM41A, TMEM42, TMEM43,
TMEM44, TMEM45A, TMEM50A, TMEM50B, TMEM52, TMEM59, TMEM60, TMEM62, TMEM63B, TMEM64, TMEM65, TMEM67, TMEM68, TMEM69, TMEM70, TMEM79, TMEM80, TMEM87A, TMEM87B, TMEM8B, TMEM91, TMEM94, TMEM97, TMF1, TMOD2,
TMPO, TMPO-AS1, TMPOP2, TMPPE, TMSB4X, TMTC2, TMTC3, TMTC4, TMUB1, TMUB2, TMX1, TMX2, TMX2-CTNND1, TMX3, TMX4, TNFAIP1, TNFRSF12A, TNFRSF8, TNIK, TNIP1, TNIP2, TNK2, TNKS2-DT, TNPO1, TNPO2,
TNPO3, TNRC18, TNRC6A, TNRC6B, TNRC6C, TNS1, TNS2-AS1, TOB1, TOB1-AS1, TOB2, TOE1, TOGARAM1, TOM1, TOM1L2, TOMM22, TOMM5, TOMM6, TOMM7, TOMM70, TONSL, TOP1MT, TOP2A, TOP2B, TOP3A, TOP3B,
TOP6BL, TOPBP1, TOPORS, TOR1A, TOR1AIP1, TOR1AIP2, TOR1B, TOR2A, TOX, TOX-DT, TOX2, TOX4, TP53, TP53BP1, TP53BP2, TP53I13, TP53I3, TP53INP1, TP53INP2, TPBG, TPCN1, TPCN2, TPD52, TPD52L2, TPGS1,
TPI1, TPI1P2, TPK1, TPM1, TPM2, TPM3, TPM4, TPMT, TPP1, TPP2, TPR, TPRA1, TPRG1L, TPRKB, TPRN, TPST1, TPT1, TRA2B, TRABD-AS1, TRADD, TRAF2, TRAF3, TRAF3IP2-AS1, TRAF7, TRAK2,
TRAM1, TRAM2, TRAM2-AS1, TRANK1, TRAPPC1, TRAPPC10, TRAPPC11, TRAPPC12, TRAPPC14, TRAPPC2, TRAPPC2B, TRAPPC2L, TRAPPC3, TRAPPC4, TRAPPC5, TRAPPC6A, TRAPPC6B, TRAPPC8, TRAPPC9, TRBJ2-6, TRBJ2-7, TRCR1, TRDMT1, TRERF1, TRGV7,
TRHDE, TRIAP1, TRIB2, TRIB3, TRIM11, TRIM14, TRIM24, TRIM26, TRIM27, TRIM28, TRIM3, TRIM32, TRIM33, TRIM35, TRIM36, TRIM37, TRIM39, TRIM4, TRIM41, TRIM44, TRIM46, TRIM52, TRIM56, TRIM58, TRIM59,
TRIM59-IFT80, TRIM62, TRIM65, TRIM68, TRIM7, TRIM8, TRIOBP, TRIP10, TRIP11, TRIP12, TRIP13, TRIP4, TRIQK, TRIR, TRIT1, TRMO, TRMT1, TRMT10B, TRMT10C, TRMT11, TRMT112, TRMT13, TRMT1L, TRMT2A, TRMT44,
TRMT5, TRMT61A, TRMT61B, TRMU, TRNAU1AP, TRNT1, TROAP, TRPC1, TRPM7, TRPS1, TRUB1, TRUB2, TSC1, TSC22D1, TSC22D1-AS1, TSC22D2, TSC22D3, TSEN15, TSEN2, TSEN34, TSEN54, TSFM, TSGA10, TSHR, TSHZ1,
TSKU, TSKU-AS1, TSLIG1, TSLIG2, TSLIG3B, TSLIG3C, TSN, TSNARE1, TSNAX, TSNAX-DISC1, TSNAX-DT, TSNAXIP1, TSPAN10, TSPAN14, TSPAN17, TSPAN3, TSPAN33, TSPAN4, TSPO, TSPOAP1-AS1, TSPYL2, TSPYL4, TSR1, TSR2, TSR3,
TSSC4, TSSK3, TSSK6, TST, TSTD2, TSTD3, TTBK1, TTBK2, TTC13, TTC14, TTC14-DT, TTC16, TTC17, TTC19, TTC21A, TTC21B, TTC27, TTC28, TTC28-AS1, TTC3, TTC31, TTC32, TTC36-AS1, TTC39C, TTC39C-AS1,
TTC4, TTC41P, TTC6, TTC7A, TTC9, TTC9-DT, TTC9C, TTF1, TTF2, TTI1, TTI2, TTK, TTL, TTLL1, TTLL11, TTLL12, TTLL3, TTLL4, TTLL5, TTLL7, TTPA, TTPAL, TTYH3, TUBA1B, TUBA1C,
TUBA4A, TUBA8, TUBB, TUBB2A, TUBB4A, TUBB4B, TUBD1, TUBE1, TUBGCP2, TUBGCP3, TUBGCP6, TUFM, TULP3, TULP4, TUSC2, TUT1, TUT4, TUT7, TVP23B, TWF1, TWF2, TWF2-DT, TWIST1, TWNK, TWSG1,
TWSG1-DT, TXLNA, TXLNG, TXN, TXN2, TXNDC11, TXNDC12, TXNDC15, TXNDC16, TXNDC17, TXNDC5, TXNDC9, TXNL1, TXNL4A, TXNL4B, TXNRD1, TXNRD2, TYK2, TYMS, TYRO3, TYSND1, TYW1, TYW1B, TYW3, TYW5,
TZMP1, U2AF1L4, U2AF2, U2SURP, U2SURP-AS1, UAP1, UBA1, UBA2, UBA5, UBA52, UBAC2, UBAC2-AS1, UBALD1, UBALD2, UBAP1, UBAP2, UBAP2L, UBB, UBC, UBE2A, UBE2B, UBE2C, UBE2D2, UBE2D3, UBE2D4,
UBE2E1, UBE2E3, UBE2F, UBE2F-SCLY, UBE2G2, UBE2H, UBE2I, UBE2J2, UBE2K, UBE2L6, UBE2N, UBE2O, UBE2Q1, UBE2Q2, UBE2R2, UBE2V1, UBE2V2, UBE2W, UBE2Z, UBE3A, UBE3B, UBE3C, UBE3D, UBE4A, UBE4B,
UBFD1, UBIAD1, UBL3, UBL4A, UBL5, UBL7, UBN1, UBN2, UBOX5, UBP1, UBQLN1, UBQLN1-AS1, UBQLN4, UBR1, UBR2, UBR3, UBR4, UBR5, UBR7, UBTD1, UBTD2, UBTF, UBXN1, UBXN2A, UBXN2B,
UBXN4, UBXN6, UBXN7, UBXN8, UCHL3, UCHL5, UCK1, UCKL1, UCP2, UEVLD, UFC1, UFD1, UFD1-AS1, UFL1, UFM1, UFSP2, UGCG, UGDH, UGDH-AS1, UGGT1, UGP2, UHMK1, UHRF1, UHRF2, UIMC1,
ULBP3, ULK1, ULK3, ULK4, UMAD1, UMPS, UNC119, UNC13B, UNC45A, UNC50, UNC5B, UNC79, UNC93B1, UNK, UNKL, UNKL-AS1, UPF1, UPF2, UPF3A, UPP1, UPRT, UQCC1, UQCC2, UQCC3, UQCC4,
UQCC5, UQCC6, UQCR10, UQCR11, UQCRB, UQCRB-AS1, UQCRC1, UQCRC2, UQCRFS1-DT, UQCRH, UQCRQ, URB2, URGCP, URI1, URM1, UROD, UROS, USB1, USE1, USF1, USF2, USF3, USHBP1, USO1, USP10,
USP11, USP12, USP13, USP14, USP15, USP16, USP19, USP20, USP21, USP22, USP24, USP25, USP27X, USP27X-DT, USP28, USP3, USP3-AS1, USP30, USP31, USP32, USP33, USP34, USP34-DT, USP35, USP36,
USP37, USP38, USP38-DT, USP39, USP4, USP40, USP42, USP43, USP45, USP46, USP46-DT, USP47, USP48, USP49, USP5, USP53, USP54, USP6NL, USP6NL-AS1, USP7, USP7-AS1, USP8, USP9X, USPL1, UTP11,
UTP14A, UTP15, UTP18, UTP25, UTP3, UTP4, UTP6, UTRN, UTS2B, UVSSA, UXS1, VAC14, VAMP2, VAMP3, VAMP4, VAMP7, VAMP8, VAPA, VARS1, VARS2, VASH2, VASP, VAT1, VAV3, VCF1,
VCF2, VCP, VCPIP1, VCPKMT, VDAC1, VDAC2, VDAC3, VEGFA, VEGFB, VEZF1, VEZT, VGLL3, VGLL4, VHL, VILL, VIM, VIM-AS1, VIPAS39, VIRMA, VIRMA-DT, VKORC1, VKORC1L1, VLDLR, VLDLR-AS1, VMA12,
VMA21, VMA22, VMP1, VOPP1, VPS11, VPS13A-AS1, VPS13B, VPS13B-DT, VPS13D, VPS16, VPS18, VPS25, VPS26A, VPS26B, VPS26C, VPS28, VPS29, VPS33A, VPS33B, VPS33B-DT, VPS35L, VPS37A, VPS37B, VPS37C, VPS45,
VPS4A, VPS4B, VPS51, VPS52, VPS53, VPS54, VPS72, VPS8, VPS9D1, VRK1, VRK2, VRK3, VRTN, VSIG10, VSIR, VTA1, VTI1A, VTI1B, VWA8, VWA8-AS1, VWCE, WAC, WAPL, WAPL-DT, WARS1,
WARS2, WARS2-AS1, WAS, WASF1, WASF2, WASHC2A, WASHC2C, WASHC2FP, WASHC3, WASHC4, WASHC5, WASL, WASL-DT, WBP1, WBP11, WBP2, WBP2NL, WBP4, WDCP, WDFY1, WDFY2, WDFY3, WDFY3-AS2, WDHD1, WDPCP,
WDR11, WDR11-DT, WDR12, WDR13, WDR17, WDR18, WDR19, WDR20, WDR24, WDR25, WDR26, WDR27, WDR3, WDR31, WDR33, WDR35, WDR35-DT, WDR36, WDR37, WDR4, WDR41, WDR43, WDR44, WDR45, WDR45B,
WDR47, WDR48, WDR5, WDR53, WDR55, WDR59, WDR6, WDR62, WDR7, WDR70, WDR73, WDR74, WDR76, WDR77, WDR81, WDR82, WDR83, WDR83OS, WDR87, WDR89, WDR90, WDR91, WDSUB1, WDTC1, WEE1,
WEE2-AS1, WFDC3, WHR1, WHSC1L2P, WIPI1, WIPI2, WIZ, WLS, WNK1, WNT10A, WNT5B, WRAP53, WRAP73, WRN, WRNIP1, WSB1, WT1-AS, WTAP, WWC2, WWC2-AS2, WWC3, WWOX, WWP1, WWP2, WWTR1,
XAB2, XBP1, XIAP, XKR6, XKR9, XNDC1N, XPA, XPC, XPO1, XPO4, XPO5, XPO6, XPO7, XPOT, XPR1, XRCC1, XRCC3, XRCC4, XRCC5, XRCC6, XRN1, XRN2, XRRA1, XTBD1, XXYLT1,
XYLB, XYLT1, XYLT2, YAE1, YAE1-DT, YAF2, YARS1, YARS2, YBEY, YBX1, YBX3, YEATS2, YEATS4, YES1, YIF1A, YIF1B, YIPF1, YIPF2, YIPF3, YIPF4, YIPF6, YIPF7, YJU2, YJU2B, YKT6,
YLPM1, YME1L1, YPEL1, YPEL2, YPEL3, YPEL3-DT, YPEL4, YPEL5, YRDC, YTHDC1, YTHDC2, YTHDF1, YTHDF2, YTHDF3, YWHAE, YWHAG, YWHAH, YWHAQ, YWHAZ, YY1, YY1AP1, Y_RNA, Z93241.1, Z93930.2, Z94721.1,
Z98752.4, Z99572.1, ZBED1, ZBED11, ZBED3, ZBED3-AS1, ZBED4, ZBED5, ZBED5-AS1, ZBED6, ZBED8, ZBED8L, ZBTB1, ZBTB10, ZBTB11-AS1, ZBTB14, ZBTB17, ZBTB18, ZBTB20, ZBTB21, ZBTB22, ZBTB25, ZBTB26, ZBTB3, ZBTB34,
ZBTB35, ZBTB37, ZBTB38, ZBTB4, ZBTB40, ZBTB41, ZBTB42, ZBTB43, ZBTB44-DT, ZBTB45, ZBTB48, ZBTB49, ZBTB5, ZBTB6, ZBTB7A, ZBTB7B, ZBTB9, ZC3H10, ZC3H11A, ZC3H12A, ZC3H12C, ZC3H13, ZC3H14, ZC3H15, ZC3H18,
ZC3H3, ZC3H4, ZC3H6, ZC3H7A, ZC3H7B, ZC3HAV1, ZC3HC1, ZC4H2, ZCCHC10, ZCCHC14, ZCCHC17, ZCCHC2, ZCCHC24, ZCCHC4, ZCCHC7, ZCCHC9, ZCWPW1, ZCWPW2, ZDHHC14, ZDHHC16, ZDHHC17, ZDHHC2, ZDHHC20, ZDHHC21, ZDHHC24,
ZDHHC3, ZDHHC4, ZDHHC5, ZDHHC6, ZDHHC7, ZDHHC8, ZEB1, ZEB1-AS1, ZEB2, ZER1, ZFAND1, ZFAND2B, ZFAND3, ZFAND3-DT, ZFAND4, ZFAND5, ZFAND6, ZFAS1, ZFAT, ZFC3H1, ZFHX2, ZFHX3-AS1, ZFP1, ZFP3-DT, ZFP30,
ZFP36L2, ZFP64, ZFP69, ZFP69B, ZFP82, ZFP90, ZFP91, ZFTA, ZFTRAF1, ZFX, ZFX-AS1, ZFYVE16, ZFYVE19, ZFYVE21, ZFYVE28, ZFYVE9, ZGPAT, ZHX1, ZHX1-C8orf76, ZHX2, ZHX3, ZIK1, ZKSCAN1, ZKSCAN2, ZKSCAN2-DT,
ZKSCAN4, ZKSCAN5, ZKSCAN8, ZMAT1, ZMAT2, ZMAT3, ZMAT5, ZMIZ1, ZMIZ1-AS1, ZMIZ2, ZMPSTE24, ZMYM2, ZMYM3, ZMYM4, ZMYM5, ZMYND12, ZMYND19, ZNF10, ZNF106, ZNF12, ZNF121, ZNF136, ZNF138, ZNF142, ZNF143,
ZNF143-AS1, ZNF146, ZNF148, ZNF16, ZNF160, ZNF165, ZNF174, ZNF175, ZNF18, ZNF180, ZNF181, ZNF184, ZNF185, ZNF189, ZNF195, ZNF2, ZNF200, ZNF202, ZNF207, ZNF211, ZNF213, ZNF213-AS1, ZNF219, ZNF22-AS1, ZNF224,
ZNF225, ZNF225-AS1, ZNF227, ZNF23, ZNF232, ZNF232-AS1, ZNF234, ZNF236, ZNF236-DT, ZNF24, ZNF248, ZNF25-DT, ZNF250, ZNF251, ZNF252P, ZNF252P-AS1, ZNF256, ZNF26, ZNF260, ZNF263, ZNF264, ZNF267, ZNF268, ZNF271P, ZNF274,
ZNF276, ZNF280C, ZNF280D, ZNF282, ZNF286A, ZNF292, ZNF3, ZNF300, ZNF302, ZNF304, ZNF311, ZNF316, ZNF317, ZNF318, ZNF319, ZNF32, ZNF321P, ZNF324, ZNF324B, ZNF331, ZNF335, ZNF337, ZNF337-AS1, ZNF33B, ZNF34,
ZNF341-AS1, ZNF343, ZNF345, ZNF346, ZNF35, ZNF350, ZNF354A, ZNF354B, ZNF362, ZNF367, ZNF384, ZNF385A, ZNF391, ZNF394, ZNF395, ZNF397, ZNF398, ZNF407, ZNF407-AS1, ZNF408, ZNF41, ZNF410, ZNF414, ZNF416, ZNF417,
ZNF419, ZNF420, ZNF423, ZNF425, ZNF426, ZNF426-DT, ZNF428, ZNF431, ZNF432, ZNF433-AS1, ZNF436, ZNF436-AS1, ZNF438, ZNF439, ZNF444, ZNF445, ZNF451, ZNF460, ZNF460-AS1, ZNF461, ZNF470, ZNF470-DT, ZNF473, ZNF48, ZNF487,
ZNF490, ZNF497, ZNF500, ZNF501, ZNF503-AS2, ZNF506, ZNF507, ZNF510, ZNF511, ZNF511-PRAP1, ZNF513, ZNF514, ZNF516, ZNF516-DT, ZNF517, ZNF518A, ZNF518B, ZNF524, ZNF526, ZNF527, ZNF529, ZNF529-AS1, ZNF540, ZNF543, ZNF546,
ZNF547, ZNF548, ZNF549, ZNF550, ZNF551, ZNF555, ZNF557, ZNF558, ZNF559, ZNF559-ZNF177, ZNF562, ZNF563, ZNF564, ZNF565, ZNF566, ZNF566-AS1, ZNF568, ZNF569, ZNF56P, ZNF57, ZNF570, ZNF571-AS1, ZNF573, ZNF574, ZNF575,
ZNF576, ZNF577, ZNF580, ZNF581, ZNF582, ZNF582-DT, ZNF583, ZNF584, ZNF586, ZNF587, ZNF587B, ZNF589, ZNF593, ZNF594-DT, ZNF596, ZNF598, ZNF605, ZNF606, ZNF606-AS1, ZNF607, ZNF609, ZNF611, ZNF613, ZNF614, ZNF616,
ZNF618, ZNF619, ZNF622, ZNF623, ZNF624, ZNF627, ZNF628, ZNF630, ZNF638, ZNF639, ZNF641, ZNF644, ZNF646, ZNF649-AS1, ZNF652, ZNF652-AS1, ZNF653, ZNF654, ZNF655, ZNF664, ZNF668, ZNF669, ZNF671, ZNF672, ZNF675,
ZNF678, ZNF684, ZNF687, ZNF687-AS1, ZNF689, ZNF692, ZNF692-DT, ZNF695, ZNF696, ZNF697, ZNF699, ZNF7, ZNF70, ZNF701, ZNF704, ZNF706, ZNF710, ZNF713, ZNF717, ZNF718, ZNF721, ZNF724, ZNF74, ZNF740, ZNF746,
ZNF749, ZNF763, ZNF764, ZNF767P, ZNF768, ZNF77, ZNF770, ZNF771, ZNF773, ZNF775, ZNF776, ZNF778, ZNF778-DT, ZNF780A, ZNF782, ZNF783, ZNF785, ZNF786, ZNF787, ZNF789, ZNF790, ZNF790-AS1, ZNF791, ZNF792, ZNF799,
ZNF8, ZNF8-ERVK3-1, ZNF800, ZNF804A, ZNF805, ZNF814, ZNF821, ZNF827, ZNF829, ZNF830, ZNF837, ZNF839, ZNF84, ZNF84-DT, ZNF850, ZNF850-DT, ZNF852, ZNF862, ZNF865, ZNF879, ZNF891, ZNF892, ZNF93, ZNFX1, ZNG1B,
ZNHIT1, ZNHIT3, ZNHIT6, ZNRD2, ZNRF1, ZNRF2, ZNRF3, ZPR1, ZRANB2, ZRANB2-DT, ZRANB3, ZRSR2, ZSCAN16, ZSCAN16-AS1, ZSCAN21, ZSCAN25, ZSCAN26, ZSCAN29, ZSCAN30, ZSCAN31, ZSCAN32, ZSCAN5A, ZSCAN5A-AS1, ZSCAN9, ZSWIM3,
ZSWIM4, ZSWIM5, ZSWIM6, ZSWIM7, ZSWIM8, ZSWIM9, ZW10, ZWILCH, ZWINT, ZXDC, ZYG11B, ZYX, ZZEF1, ZZZ3
